MIER1 (Homo sapiens): relations recorded in MSigDB transcription factor motif sets

MIER1 has its expression controlled by CRX; CUX1; E2F1; ELK1; HNF1A; JUN; MAZ; MYB; NRF1; PDX1; SP1; SPI1.